Organism: Homo sapiens
Source: Harmonizome dataset GeneRIF Biological Term Annotations
Set type: biological term
Association: gene-biological term associations from literature-supported statements describing functions of genes
Measurement: association by literature curation

Genes (770):
MTHFR, MMP1, ACP1, LTBP1, RAMP1, CXCL1, VEGFD, DHCR24, CASQ2, FCGR3B, PEPD, PIM1, MMP12, ITGAM, ESYT3, CXCL16, SLC6A4, GP6, PRKCA, PLA2G2A, MAPK1, CAT, IGFBP1, TNFRSF1A, ZBTB33,
CCL23, TNFSF13, CASP3, GSTM1, ELANE, CCL3, TPH2, DLC1, OLR1, SRGN, ENHO, CHGA, APLNR, IL16, CD40, CCR5, GATA2, PARVB, HP, MLXIPL, IGFBP3, RNLS, APOA1, PRKCB, TLR2,
NOS1AP, PTPRC, PLCD1, PTK2, LCN2, FASLG, SREBF1, SMAD3, LRP6, NT5E, PPBPP1, ADD1, NOX1, COL3A1, MUC16, SGCD, NCF1C, MIR224, IL34, ADH1C, SELE, BRAP, NR3C2, MYLIP, EPO,
THBS1, FGG, ITGAV, DHCR7, AGER, NLRP3, APOC1, MIR155, AQP7, PRG2, IL7, FAS, ESRRG, EGFR, AGT, FLT1, SLC23A2, CCL11, PROKR2, FGFR4, IL3RA, FGF21, APOO, KL, NR1H2,
XRCC3, FCGR2A, MPO, CPB2, CYBB, SPP1, AIF1, HLA-DRB1, GCKR, ESRRA, NPY, PON1, SERPINF1, ADRB3, HSD11B1, AIFM1, NPPA, BAG6, LDLR, CDKN2B, TRPC3, IL22, KLK3, RELA, INS,
JAG1, ACAT1, TIMP1, OSM, ADAMTS5, NPC1, TGFB1, CD40LG, KLF2, CCL21, MIR143, NR4A1, PLA2G15, CTSK, UBC, PCSK1, TNNI3, ROCK1, KAT2B, SH3GL2, CKB, CREG1, YIPF5, HSPA1A, LDB2,
ELOVL2, KLF4, NPR3, THBS2, NPR1, MYH7, SHBG, PPIA, F7, LIPC, KCNQ1, CDH13, ITGA2, FASN, SIRT1, IL21, ABCC11, S100A9, S100A12, APOA2, GLP1R, KCNN2, LEP, TNNT2, LOX,
NOD1, CRYBB2, PON3, GPT, TNFRSF9, TNFRSF1B, CXCL8, SERPINC1, CNDP1, TNFSF11, LCK, FAP, BRINP3, P2RY12, MIR499A, IL15, PLA2G4A, TLR4, MMP2, ID3, CNR1, ADAMTS13, POSTN, COL18A1, NPPB,
ECE1, SLC2A4, HLA-DQB1, ADRB1, ABCG2, SUMO4, ADH1B, TRPC1, E2F1, EGFL7, AVP, CCL2, PROKR1, PARP1, CD1C, MTHFD1L, ABCG8, VASP, UCP2, GHRL, KCNA3, MASP2, HSPA2, IL33R, CTSL,
ADAM33, BDKRB1, C5AR2, GCG, BHMT2, ABCA1, IL4, ABCG1, ROCK2, F8, ST2, CCL18, GJA1, UCP1, UGT1A1, CDKN2A, APH1B, FCAR, LTA, ABHD16A, CCR2, FABP3, SERPINE1, ADIPQTL3, MSRA,
SHC1, MIR208A, CXCL12, PTX3, MIR149, PPARA, ARHGAP9, NADSYN1, GCH1, NCF2, P2RY2, MMP3, SELL, CCL5, CD14, ACE2, ADM2, F13A1, SOD2, IL1A, DDAH1, CHGB, CXCL11, TNF, BMP4,
GJA4, MAPK3, B2M, COQ10A, FADS1, IFNWP5, KCNE5, CASR, LTF, FOXP3, KDR, CD80, GPX1, CDKN2B-AS1, MIR196A2, SOCS3, FGB, NOS3, MFGE8, CHI3L1, EPHX2, KLK1, IGHM, AMFR, CCL7,
OGG1, ARG1, UCP3, GSTT1, NPPC, TREML4, IGHE, SERPINB2, RAMP2, CNSN, FTL, LMNA, ITLN1, FTO, COG6, AGTR2, CD163, CST3, MIR340, CFDP1, ATP5PF, ABO, MGP, FCGR2B, OTC,
NOX5, F2R, RETN, ITPR3, LPL, PRORP, BCAR1, SCAP, QRFP, PTGS2, RPL23AP28, STC1, ANG, ANGPT2, ORAI1, NR3C1, ADAMTS4, TIMP4, BTNL2, VCAM1, MBL2, TNFSF10, IL10, ALOX5, MIR31,
P2RX1, HEXD, PAPPA, ABCB1, VDR, PLG, MIR181B1, S100P, CBS, COL11A2, CYP4A11, HBB, ADA, NEXN, PGLYRP1, SPRED1, HAND2, IFNG, GP1BA, PTGER2, IL6ST, GNAS, VTN, ENPP1, CRP,
CD93, COMT, CETP, INSIG1, CIITA, NKX2-5, LAMP2, WRN, ENO2, PYGB, CX3CR1, PFKP, USF1, GSTA1, ADRA1B, C1QTNF3, SDC1, LSAMP, ITGA2B, POMC, NFE2L2, CYP3A4, CD28, C1QTNF1, TCF7L2,
ESR2, KLKB1, NR1H3, BNIP3, CD34, CCR7, MIR3201, APLN, DAB2IP, TXN, CMA1, TGM2, CD86, JUN, ADRA2B, APOM, GPD1L, IRF5, APOA4, ABCC6, IL6R, PROCR, CFH, CXCL5, KRT18,
HTR2C, MIR145, SCG2, CD247, PDGFB, PTGS1, GSTP1, PROC, CCNE2, THBD, ADORA2A, PRKCD, AS3MT, ITGAL, PAFAH2, VKORC1, CDK2, F2RL3, TGFBI, CALU, CCNE1, S100A6, APOE, APOB, RARRES2,
F12, GUCY1A1, LPA, APOA5, TLR8, PPARG, ADAM10, CD4, BSG, RBP4, OGN, ANXA1, ADORA3, POU2F1, THRA, APOC2, PRKCH, ACE, SELPLG, CTNND1, PRKCI, CSH1, ATM, PPARGC1A, TFAP2B,
GRN, ESR1, DKK1, ANGPTL2, DPP4, CTSB, GC, ITGAX, IRF8, PDE4D, FN1, LIPG, SERPINA3, PCSK9, CRYGD, MIR181A1, FGFR2, HSP90AA1, ADORA2B, KIF6, MSR1, ANGPTL4, P2RY1, EPHX1, TMEM170A,
IGF1, INSIG2, NFKB1, CACNA1C, AGTR1, SLC22A3, GDF15, SCARB1, SORL1, ALPL, HMGB1, GATA3, GCLM, IL1RN, APOC4, ICAM1, FGF2, ARMS2, ANGPT1, COL4A1, MAP1LC3A, CD36, IL13, HLA-G, AQP5,
HBEGF, F10, MMP13, PRF1, IL33, IL17A, IL1B, EGR3, SFTPD, IL18BP, FTH1, MB, NRG1, EDNRB, MTR, GLUL, HNF1A, MMP8, TGFBR2, MYOCD, COL1A1, ALB, HDLC3, GSN, CDH5,
F3, IL6, HMGCR, AHSG, RNASE3, XRCC1, PF4V1, KNG1, ADIPOR2, NPC1L1, ITGB1, MMP9, TLR1, LGALS2, CYP17A1, ACTA2, PTH, IL2, PF4, MIR624, PLTP, TREM1, FGA, ABCC9, MIF,
TNC, PLA2G6, CXCR6, ITGB3, GGT1, CYP1A1, CYP11B2, IGFBP4, SOD1, LGALS3, LPAL2, HGF, GHSR, CTSS, GNB3, ITPKC, KALRN, TNNI1, GH1, ALOX15, GPR132, PPARD, PON2, HIF1A, ST6GALNAC5,
SOD3, ADTRP, PROS1, CYBA, APOH, TES, MMP14, CALCA, UTS2, CYP2C8, MEF2A, MRTFA, SAA1, NOD2, BGLAP, C3, F2RL1, AR, MAPK14, BMP7, NCF1, SERPINA12, KIT, NGF, NPY2R,
IL37, STAT6, RAPGEF3, SOCS1, CYP2J2, ADAM17, PARL, APOC3, GAS6, MTTP, PGF, CYP24A1, HMOX1, PRRC2A, HBA1, NQO1, CXCL10, TNFSF4, BDNF, S100B, HSPA1B, TRPV4, PLAU, TBX21, FGF23,
IRS2, TNNT1, HSPB1, ADIPOR1, MTRR, PTS, CLEC4C, TEK, HMGA1, GRK5, ANXA2, AMPD1, SELP, FABP7, TFPI, ATP2A2, ICOSLG, DDAH2, ENG, VWF, F5, VAMP8, CFAP91, TFR2, SLC2A3,
FGF19, GGT2P, PSMD9, HFE, HAND1, F2, UTS2B, TLR9, ADIPOQ, EGR1, FABP4, GHR, VEGFA, PECAM1, BCHE, LRP8, IFNE, FADS2, LCAT, TLL1, GZMB, CYP2C9, ILK, IL12A, TNFRSF11B,
LRP1, PTGDS, TCF21, GPER1, ALOX5AP, SREBF2, ALDH2, SLC2A9, CLU, TBX5, FGF3, HSPD1, CCL19, NPY1R, ADRA2A, CX3CL1, EDN1, KCNJ8, CKM, TCN2, PLA2G7, PLA2G5, NOS2, NOTCH3, IRF1,
F11, CYP3A5, ABCG5, NEWENTRY, REN, GATA4, TP53, ADAMTS1, KCNJ11, NAMPT, TUBB1, HTR2A, PPBP, CALCRL, MTOR, BDKRB2, RB1, TNFRSF4, IL18, HSPA4, NOS1, CYP2C19, TIMP2, CPE, ADM,
TF, C5, TNFSF12, FCGR3A, FPR2, IRS1, TOR1A, CXCR4, DDIT3, IL32, CTF1, FOS, PROZ, PDGFD, TAC1, PSMA6, HSPA8, ADRB2, ESAM, EDNRA

Gene list: coronary
